pH reduction
Mus musculus, Gene Ontology annotations

Any process that reduces the internal pH of an organism, part of an organism or a cell, corresponding to an increase in hydrogen ion concentration.

Identifier: GO:0045851
Synonyms: acidification
Parent terms: is a regulation of pH
Aspect: biological process
Evidence codes: IDA direct assay; IEA electronic annotation; IMP mutant phenotype; ISO sequence orthology; ISS sequence or structural similarity

Genes annotated directly (8):
- Atp4a (ATPase, H+/K+ exchanging, gastric, alpha polypeptide): acts upstream of or within, IDA PMID:7762614
- Atp4b (ATPase, H+/K+ exchanging, beta polypeptide): acts upstream of or within, ISO PMID:7762614 | involved in, ISO; IEA
- Atp6v1b1 (ATPase, H+ transporting, lysosomal V1 subunit B1): involved in, IEA; ISO
- Cckbr (cholecystokinin B receptor): acts upstream of or within, IMP PMID:19448635
- Rogdi (rogdi homolog): acts upstream of or within, IMP PMID:38172607
- Slc4a3 (solute carrier family 4 (anion exchanger), member 3): involved in, ISS; IEA; ISO
- Tcirg1 (T cell, immune regulator 1, ATPase, H+ transporting, lysosomal V0 protein A3): acts upstream of or within, IMP PMID:19448635; IMP PMID:23297412
- Wdr72 (WD repeat domain 72): acts upstream of or within, IMP PMID:35181734
